# acute-phase response

Organism: Homo sapiens
Source: Harmonizome dataset GO Biological Process Annotations 2025
Set type: biological process
Association: gene-biological process associations from curated gene annotations
Measurement: association by literature curation

An acute inflammatory response that involves non-antibody proteins whose concentrations in the plasma increase in response to infection or injury of homeothermic animals. (Gene Ontology, GO_0006953)

Genes (15):
AHSG, APCS, APOL2, CEBPB, CSRP1, IL1RN, IL22, IL6, IL6R, INS, ITIH4, LBP, MBL2, PLSCR1, SIGIRR

Link: http://amigo.geneontology.org/amigo/term/GO:0006953
